Organism: Mus musculus (genes given as human orthologs)
Source: Harmonizome dataset MPO Gene-Phenotype Associations
Set type: phenotype
Association: gene-phenotype associations from phenotyping studies of knockout mice
Measurement: association by various assays depending on phenotype

Genes (16):
AGPAT2, AKT2, ARX, ATXN2, BRD2, CADM1, CDK4, FSTL3, INS, LEP, LEPR, MEN1, OSMR, PGR, PIK3CA, SIDT2

Set: increased pancreatic beta cell number
greater than normal number of the cells of the pancreas that secrete insulin (Mammalian Phenotype Ontology, MP_0003645)
Link: http://www.informatics.jax.org/searches/Phat.cgi?id=MP:0003645
